BL1551 (HIPK2)
Homo sapiens, Harmonizome dataset NURSA Protein Complexes

Set type: protein complex
Association: protein-protein complex associations by identification of protein in complex recovered using IP-MS
Measurement: protein complex by immuno-precipitation followed by mass spectrometry

Genes (129):
CBLC KIF23 WTAP ATF7IP SNRNP200 TUBB ZNF727 TOP2B TOP2A EIF4A3 ARHGEF2 MSH2 DDX3X HSPB1 RPRD2 INTS1 DDX41 SMARCC2 TUBB4B RFC4 TUBA3E MSH6 SCAF8 RPL8 DDX3Y
CNOT7 HSPA2 TUBB6 MLH1 GATAD2B CLASP2 RACGAP1 LRP1B TARDBP LMNA CLTC XRCC6 HSP90AB1 DDX17 PTBP1 EEF1A2 TUBB2A RFC1 TRIP13 HSPA5 HNRNPU HCFC1 HNRNPK F2RL1 CAMTA2
TFIP11 CCDC25 RBMX CKAP5 PARP1 MDC1 MAD1L1 THSD1 SRRM2 DIAPH3 CHD8 POLDIP3 NELFCD KHSRP QKI SMC2 RBM25 DSP DIDO1 SMARCA5 HDLBP DDX39A GNGT1 DEK KIFC1
OTOG HSPA1B DDX56 XYLT1 PCBP1 RIN1 SEPTIN9 PRDX6 COPG1 HLTF OPA1 RPA1 UBA52 DDX5 PFKP CCT5 CHD9 EIF4G1 HSPA8 PCBP2 DDB1 SF3B3 HELLS WEE1 MATR3
CLASP1 EEF1A1 SEPTIN8 PSTPIP2 SETDB1 NDRG1 RUVBL2 HNRNPM RUVBL1 FHL3 TUBA1C IPO5 NUMA1 CCT6A DIAPH1 ACTG2 GTF2I AP5Z1 VPS52 NUP153 PTBP2 HSPA6 WRNIP1 CCT3 CEP290
RFC5 EIF3B KIF22 SEPTIN2
